mir-26
Homo sapiens, miEAA, miRBase Family precursor

microRNAs (3):
hsa-mir-26a-1, hsa-mir-26a-2, hsa-mir-26b
